Transcription factor: HES4 (hes family bHLH transcription factor 4)
Species: Homo sapiens
Database: ChEA3 tissue library, brain
Content: genes co-expressed with the factor in samples of this tissue

Co-expressed genes (300):
CTB-63M22.1, RPL28, RPS13, RPL36, RPS21, RPS2, RPL10A, RPL11, RPS17, RPL35, RPL13, AC016739.2, ZNF90, RPLP2, RP11-621K7.1, RPL12, RPS16, RPL22, RPS26, RPL38, NOP53, RPL17, RPL18, RPS20, RPL24,
RPL32, RP11-36C20.1, NACA, RANBP1, AC006386.1, AC012005.1, RPSA, RPS8, ANP32B, FAM110A, FAU, RPL27, RPS23, RPS12, RPL14, RPL35A, RPL17-C18orf32, AC010970.2, AC018738.2, AC090498.1, TMA7, RPL23A, RP11-864N7.2, RPS10, RP11-452G18.2,
RPL13A, BTF3, YBX1, RPL7A, RPL37A, RPLP0P2, RPL19, CENPV, RPL23, RPS15, RPS28, FBL, NACA4P, RP11-665E10.3, RPS6, SNRPF, NME2, RPS12P5, RPS18, RPL37, RP5-905H7.4, RPL10, RPL12P38, RPL6, RP11-314A20.1,
TYMS, LSM4, RP11-810H18.1, RP1-302D9.5, RPS19, RP11-393K12.4, RPL30, RP11-44F21.4, H3-3A, RPS29, RP11-478H13.4, IGDCC3, RPL9P15, DPH3P2, OR5D15P, UBE2I, RPL31, IGHV3-52, BPY2, BPY2B, BPY2C, MAGEB6B, IGHV8-51-1, RP11-48L13.1, RP11-228O6.2,
RP11-23A22.1, IGKV2-10, RP11-793L10.1, RP11-182J1.11, S100A7P3, IGHV1OR15-9, IGHV3-75, OR6N1, AC008984.5, OR51H2P, IGKV3D-25, FAM166AP2, MTND5P34, IGKV2-38, IGLV3-26, WBP1LP11, OR5M7P, RPL23AP76, LL22NC03-23C6.12, WBP1LP5, IGHVII-26-2, SLC20A1P2, IGHVII-22-1, RP4-775C13.3, IGKV3D-34,
RP11-499P1.1, MRPS35P2, RP11-404F10.5, HINT1, IGHVIII-82, IGKV1-32, RP11-552J9.11, KRTAP3-4P, OR4A43P, RP11-863N1.4, AC092601.1, KRTAP13-5P, MRPS36P2, GS1-69O6.1, CTD-2358C21.2, OR11K2P, AC002523.1, RP1-232L22__A.1, RP11-561G1.3, XXBAC-BPG16N22.5, RPL18AP17, DUX4L8, IGHVII-62-1, RP4-576H24.5, AARS1P1,
RP11-710N8.3, TRBV22OR9-2, OR4K13, OR4K4P, AC008984.7, FTLP18, RP5-824H1.1, RP11-160C18.4, IGLVIV-66-1, RP11-121C1.1, IGKV2-40, IGKV2OR2-10, IGHV3-60, LL22NC03-30E12.11, SLC25A1P4, RP11-529O20.2, CTD-2351A8.1, RP11-630H24.3, IGKV1-22, RP5-1125M8.3, IGLVI-68, PRYP4, RP11-507A3.1, RBM22P7, CTD-3073N11.7,
RP11-170L3.6, LRRC75A, CDY15P, RP11-324E6.4, CSTP2, RP11-428G5.4, LL22NC03-24A12.8, GEMIN2P1, CHEK2P3, OR5M4P, NPAP1P7, IGHVII-1-1, KRTAP10-9, RP11-575N15.1, IGHV3-6, RP11-812E19.12, IGHVII-15-1, CDY8P, IGHV3OR16-11, CHEK2P5, RP11-1081L13.5, IGKV1D-35, IGLV2-33, UBQLN1P1, AC009491.1,
OR4D8P, IGKV2D-10, OR4A19P, TRBV1, IGHV3-54, AC007967.4, OR5M9, AC006022.4, GU182351.11, RP11-173M1.3, RP5-1193P9.2, RP11-618I10.3, OR4C46, RP11-700E23.3, RP11-812E19.5, AC006133.7, IGKV1-35, RPP40P2, OR10R2, ZNF861P, RP1-31B8.1, RP11-280K24.6, IGLVIV-65, RP11-639F1.1, RP3-406C18.1,
DASS-397D15.5, GS1-466O4.2, IGLV10-67, IGKV2-14, NIP7P1, BNIP3P2, OR4K17, TRBV25OR9-2, IGHVIII-25-1, CTD-2331H12.9, PPBPP1, IGHVII-49-1, MAGEB5, RP11-344N17.13, KRT19P6, IGHV3-76, RP11-656A10.1, CDY2B, IGHVII-53-1, IGKV2D-14, RP11-73E17.3, LL22NC03-84E4.13, RP11-241N4.2, RP11-370P15.1, IGHV1-12,
CT476828.1, CT476828.10, CT476828.12, CT476828.13, CT476828.14, CT476828.16, CT476828.17, CT476828.18, CT476828.19, CT476828.2, CT476828.23, CT476828.24, CT476828.25, CT476828.3, CT476828.4, CT476828.6, CT476828.9, CYP2A7P1, TRGV11, RP1-81D8.6, IGLV3-7, RPL35AP12, AP000350.8, OR2AS2P, RP11-80F22.16,
RP11-221H10.1, TSPY25P, RP11-286H14.2, IGKV3-25, IGHVII-78-1, RP11-539E17.3, RP11-417P24.1, IGLVVI-25-1, DUX4L1, DUX4L2, DUX4L3, DUX4L5, DUX4L6, TSPY23P, AC006335.10, KB-1125A3.14, IGKV1D-32, CTB-83J4.3, RP11-449D8.3, PRR20FP, AC005626.3, RP5-862K6.4, TSPY24P, OPN1MW2, OR5L1
